Organism: Homo sapiens
Source: MSigDB 2026.2.Hs, KEGG legacy pathways

Members (55):
HSD3B1 UGT1A3 CYP3A5 AKR1C4 STS SRD5A2 HSD17B3 UGT1A5 COMT AKR1D1 HSD11B1 UGT1A8 UGT2B28 SRD5A3 HSD3B2 CYP1A1 UGT1A6 UGT2A1 CYP7B1 CYP3A7 UGT1A9 UGT1A7 HSD11B2 CYP11B1 UGT2B11
CYP3A4 UGT2A3 CYP1B1 CYP17A1 UGT2B7 CYP21A2 AKR1C3 HSD17B8 UGT2B15 SULT2B1 CYP11B2 CYP3A43 AKR1C1 SULT1E1 SRD5A1 UGT2B4 CYP11A1 HSD17B6 CYP7A1 UGT1A1 UGT2B10 UGT2B17 HSD17B7 CYP19A1 HSD17B1
HSD17B12 HSD17B2 AKR1C2 UGT1A4 UGT1A10

Gene set: KEGG_STEROID_HORMONE_BIOSYNTHESIS
Steroid hormone biosynthesis. Steroid hormones derived from cholesterol are a class of biologically active compounds in vertebrates. The cholesterol side-chain cleavage enzyme CYP11A1 catalyzes conversion of cholesterol, a C27 compound, to the first C21 steroid, pregnenolone, which is converted by a bifunctional enzyme complex to the gestagen hormone, progesterone. Pregnenolone and progesterone are the starting materials for the three groups of steroids: C21 steroids of glucocorticoids and mineralocorticoids, C19 steroids of androgens, and C18 steroids of estrogens. (i) Progesterone is converted by hydroxylations at carbons 21 and 11 to corticosterone, which is further modified by hydroxylation and oxydoreduction at carbon 18 to yield aldosterone, a mineralcorticoid. Cortisol, the main glucocorticoid, is formed from 17alpha-hydroxyprogesterone with 11-deoxycortisol as an intermediate. (ii) Male hormone testosterone is formed from pregnenolone by two pathways, delta5 pathway via dehydroepiandrosterone and delta4 pathway via androstenedione. The enzyme CYP17A1 is responsible for the 17,20 lyase and 17alpha-hydroxylase activities in respective pathways. (iii) Female hormones estrone and estradiol are formed from testosterone and 4-androstene-3,17-dione by oxidative removal of the C19 methyl group and subsequent aromatization of ring A. In addition to these three groups, recent studies show that there is another group, termed neurosteroids, synthesized in the brain rather than the peripheral endocrine gland.
Exact source: hsa00140
